Disease: Color Blindness, Inherited
Species: Homo sapiens
Database: DisGeNET, curated associations
UMLS: C0751042
Class: Disease or Syndrome

Associated genes (5):
- CNGA3 (cyclic nucleotide gated channel subunit alpha 3): score 0.30; CTD; 1 papers
- GNAT2 (G protein subunit alpha transducin 2): score 0.30; CTD; 1 papers
- PDE6H (phosphodiesterase 6H): score 0.30; CTD; 1 papers
- ATF6 (activating transcription factor 6): score 0.30; CTD; 1 papers
- CNGB3 (cyclic nucleotide gated channel subunit beta 3): score 0.30; CTD; 1 papers
